Disease: type 1 diabetes mellitus 5
Species: Homo sapiens
Database: Alliance of Genome Resources disease annotations
Description: A type 1 diabetes mellitus that has material basis in mutation of the SUMO4 gene on chromosome 6q25.1.
Identifier: DOID:0110744
Synonyms: IDDM5; insulin-dependent diabetes mellitus 5; T1D5
Parent terms: is a type 1 diabetes mellitus
Evidence codes: IAGP association of genotype and phenotype

Associated genes (1):
- SUMO4 (small ubiquitin like modifier 4): implicated, IAGP
